partington syndrome
Homo sapiens, Harmonizome dataset DISEASES Text-mining Gene-Disease Association Evidence Scores

Set type: disease
Association: gene-disease associations from automated text-mining of biomedical literature
Measurement: association by text-mining

Genes (16):
ARX DLG3 PQBP1 OPHN1 RPS6KA3 NKX2-2 SLC16A2 ASCL1 AFF2 SKP1 PNLIP ATRX MNX1 MECP2 PPY GHRL
